ZNF212 (zinc finger protein 212)
Homo sapiens, ChEA3 tissue library, urinary

Content: genes co-expressed with the factor in samples of this tissue

Co-expressed genes (300):
DOLPP1, NCAPH2, CDCA5, EDC3, E2F1, ATP5MF-PTCD1, CPSF4, PELP1, HROB, PSMC3IP, ESS2, GTPBP3, PYCR2, UNG, TCFL5, STK32C, UBE2O, LRWD1, CERS1, BCL2L12, GMEB2, ZNF282, NLE1, USP39, MPP2,
ENTREP3, TRAIP, XRCC3, KRI1, UBE2M, FANCE, HDHD5, SLC9A5, ZNF696, ACTMAP, AURKB, PHF13, FOXRED1, TBC1D10B, ZNF777, MCM7, ENTR1, UBE2J2, TUT1, TWNK, BIRC5, RNF220, TACC3, SULT4A1, TCOF1,
NELFB, MNX1, PKMYT1, KIF22, E2F2, NOC2L, JPH3, LLGL1, ZNF764, TIMM44, CTB-50L17.10, TAB1, GEMIN4, LAS1L, TONSL, BRSK2, TRIM28, POLD1, CBX2, THOP1, LRRC47, BYSL, TIMELESS, SAFB, RDM1,
ORC1, CDT1, RNASEH2A, CHAF1A, TEDC1, RIMS4, ZFP64, ERAL1, MIEF1, NOC4L, ISL2, SGTA, CHERP, RANGAP1, ELK1, RFC2, TBL3, PPP1R3F, MRM3, WDR83, TMEM201, KIF7, PPAN, PRCC, MRPS15,
DNAAF3, DCAF15, MCM2, DVL2, ZNF775, CDC25A, C10orf95, TOR2A, SPINDOC, ZBTB12, SOWAHD, CCHCR1, GRK6, GATAD2A, PLK1, CDK5RAP1, SMIM45, RADIL, TOP3A, ZNF77, MEN1, PRRT4, EPOP, SUPV3L1, TEDC2,
FZD9, POLL, RTN2, DSN1, TMEM39B, HIC2, KIF2C, RANBP3, RPA1, CCAR2, MAPK8IP2, RAD54L, TAF5, FXR2, ALKBH4, HASPIN, CENPO, SNAPC4, MED24, IGF2BP1, ESPL1, PPRC1, UBE2S, PSME3, EFNA3,
NDOR1, CCDC22, DHX30, ADAT3, CDCA4, CDC6, NALF2, DAZAP1, PUSL1, PFAS, POLRMT, GTSE1, NOP2, SENP3, PES1, MBD3, COASY, DAXX, SYT3, CNNM3, NPAS1, MYBL2, ZIC2, POC1A, KHSRP,
RHBDD3, CCDC124, RNPS1, EFNA2, TARBP2, RBM10, ZNF687, MCM6, POLA2, PDRG1, NTHL1, MRPL4, DDX54, DIRAS1, ASIC3, AARS2, CABLES2, RABL6, SMYD5, TJAP1, SUGP1, WRAP73, GINS1, ZNF689, DNAAF5,
U2AF2, GTF3C5, LRRC20, SETD1A, KIF17, NCAPG2, NSUN5, DLX4, PYCR1, PPP4C, RRP7A, SRRT, PDXP, TSEN54, FOXG1, MESP2, ARMC6, FBL, EMD, SNRPA, SAAL1, CENPA, FEN1, RCC1, CSK,
CSNK1D, KRABD3, MAP1S, SSRP1, NUBP2, ERCC6L, NUP93, TRIM65, PIP5KL1, DMRTA2, KRTAP19-1, INTS14, GINS2, MDC1, OTUD5, UBE2C, ANKRD13B, TRIM11, MARS1, PRMT1, ZNF74, EN2, MAP2K2, ZNF48, UCK2,
FOXK2, CDC25C, MED26, SF3B3, FRAT2, SNAP47, DEAF1, PSMD3, DPYSL5, ZNF768, C8orf33, NUP62, DHX34, HMCES, SAE1, ZNF408, EIF4A3, C1orf35, PKN1, SHLD1, DHRS13, AIRIM, SBF1, AATF, TRAF2,
BORA, CEP85, TARS2, GRWD1, REEP2, SUV39H1, LINC02693, DPF1, FUBP3, SYCE2, EEF1A2, SF3B2, POLDIP3, ASF1B, RP11-552F3.12, SNRPA1, GPRIN1, ARFIP2, DCLRE1B, FKBPL, CUTC, TIGD3, NCAPH, FANCG, ABCF2
